Relations of Homo sapiens ZBTB40 in MSigDB transcription factor motif sets, through Pathway Commons

ZBTB40 has its expression controlled by ARNT; ESRRA; FOXC1; HNF1A; HNF4A; MYC; NR2F2; PBX1; PITX2; PPARA; PPARG; YY1.